Organism: Homo sapiens
Source: DoRothEA, low-confidence levels D and E
Confidence scale: A (highest, curated) to E (lowest, predicted from motifs or co-expression)

Confidence E, positive mode of regulation (100):
ZNF554, TSPYL5, GSPT2, ZNF350, POLR3F, MOCS3, ZNF689, SRSF8, MAGEE1, TTF1, ZNF773, KDM3B, ZNF154, ZNF772, IFT38, MRM2, ZNF441, SMG8, ZNF2, AAR2, SCRN1, ZBTB6, ZNF45, ZNF287, AMER1,
MAP10, GTF2E1, C6orf89, ZNF134, ICE1, IPO9, RBM43, ZNF530, ZNF79, IFT70B, ZBTB14, ZNF606, FBXO38, ZNF197, ZNF551, ZNF180, THUMPD1, ZBTB24, ZBTB39, TBCC, MTNAP1, ZNF275, GTF3C4, CHAMP1, PATZ1,
TRMT5, RTL6, ZNF418, FASTKD3, NIF3L1, CSTF1, ZNF155, ZNF391, ZNF14, USP51, ZKSCAN4, ZNF382, KIAA1143, STEEP1, SETD1B, ZNF229, ZFP3, ZNF280B, ZNF256, ZNF200, ZNF329, ZNF85, SRRD, ABRAXAS2, ZNF549,
ZNF416, ZNF304, ZNF501, ZNF613, ZNF426, IFT70A, ZXDB, ZNF268, ALKBH4, MASP2, CRNKL1, ZNF75A, ZSCAN12, ZNF587B, EXO5, ZNF699, DBR1, ZNF671, ZKSCAN8, ASTE1, ZKSCAN2, ZNF57, EAPP, ZNF43, KDM4D

Transcription factor: ZIK1 (zinc finger protein interacting with K protein 1)
